Glucagonoma
Homo sapiens, Enrichr library Rare Diseases GeneRIF Gene Lists

Set type: genes associated with a disease
Resource: https://www.ncbi.nlm.nih.gov/gene/about-generif

Genes (23):
HDAC11, SSTR3, FOXA2, INS, WNT7A, GAST, GCG, SSTR4, FFAR1, SSTR5, GRN, SSTR2, MADD, AVPR1B, LYVE1, SSTR1, HNRNPH1, SST, TP53, GPR119, PDX1, RB1, NPR3
